# negative regulation of gonadotropin secretion (GO:0032277)

Organism: Homo sapiens
Source: miEAA, GO Annotations indirect mature

microRNAs (43):
- hsa-miR-1-3p
- hsa-miR-1298-5p
- hsa-miR-130a-3p
- hsa-miR-136-5p
- hsa-miR-186-5p
- hsa-miR-200a-3p
- hsa-miR-206
- hsa-miR-20a-5p
- hsa-miR-218-5p
- hsa-miR-221-3p
- hsa-miR-222-3p
- hsa-miR-23a-3p
- hsa-miR-23a-5p
- hsa-miR-23b-3p
- hsa-miR-3120-5p
- hsa-miR-3150b-3p
- hsa-miR-3174
- hsa-miR-342-3p
- hsa-miR-381-3p
- hsa-miR-3909
- hsa-miR-4266
- hsa-miR-4326
- hsa-miR-4689
- hsa-miR-4779
- hsa-miR-4784
- hsa-miR-593-3p
- hsa-miR-595
- hsa-miR-636
- hsa-miR-648
- hsa-miR-651-5p
- hsa-miR-6780a-3p
- hsa-miR-6817-3p
- hsa-miR-6818-3p
- hsa-miR-6845-3p
- hsa-miR-6852-3p
- hsa-miR-6858-5p
- hsa-miR-6873-3p
- hsa-miR-6888-3p
- hsa-miR-6888-5p
- hsa-miR-6895-3p
- hsa-miR-7110-3p
- hsa-miR-885-5p
- hsa-miR-921
